Organism: Caenorhabditis elegans
Source: GTRD 18.06
Method: at least one ChIP-seq meta-cluster of the factor in the promoter, -1000 to +100 bp from the transcription start site

Bound genes (341):
21ur-13616, 21ur-3824, 21ur-3995, agt-2, ahsa-1, algn-6, anr-58, apb-1, asb-2, ash-2, atad-3, atp-3, attf-2, atx-2, B0334.12, B0393.10, B0393.12, B0491.6, bag-1, bath-42, bet-2, C01G10.7, C04A11.t1, C06A1.9, C09E7.7,
C10C6.8, C14A11.9, C18B12.4, C18B12.9, C18D11.3, C34C12.2, C37A2.8, C46C2.12, C47G2.4, C47G2.6, C50E3.5, C51F7.3, C51F7.4, cap-2, cct-1, cct-7, cdc-48.1, cdk-7, cec-5, cel-1, chmp-7, cids-2, clu-1, cnk-1, cogc-2,
col-38, cox-4, cox-5A, cox-5B, cox-6B, cpsf-1, ctf-4, cyc-2.1, czw-1, D2021.5, D2021.6, dad-1, dagl-2, ddp-1, dlc-1, dld-1, dnj-28, dpm-3, drap-1, drr-2, E02D9.1, ears-2, ecps-1, eef-1A.1, eef-1G,
eel-1, eelo-2, egl-30, eif-3.B, eif-3.C, emb-1, epg-4, exos-8, F09E5.3, F09E5.9, F09G2.14, F09G2.2, F10E9.4, F10E9.5, F10E9.7, F13H8.2, F17C11.15, F19F10.11, F20D12.10, F20D12.12, F21D5.7, F25B4.4, F26E4.14, F26E4.16, F26F2.7,
F27C1.16, F27C1.17, F27C1.2, F28D1.13, F32D8.13, F32E10.10, F33C8.7, F33C8.9, F33H2.3, F36A2.7, F39B2.14, F40F11.3, F40F11.5, F40F9.14, F40F9.15, F41D9.t3, F42C5.14, F42C5.16, F44E7.17, F44E7.4, F52D10.12, F52D10.7, F54C9.12, F54C9.14, F54C9.16,
F54C9.17, F54E7.10, F54E7.11, F56F3.10, F56F3.11, F57B10.17, F59C6.15, F59C6.18, F59C6.19, famh-136, fbxb-85, fbxl-2, fib-1, ftt-2, fust-1, gmps-1, gpap-1, hat-1, hcp-6, hex-3, his-37, hlh-11, hmgs-1, hsr-9, ifet-1,
iff-2, imb-1, imb-3, jhdm-1, jtr-1, K01G5.10, K07D4.2, K08F11.7, K10D2.5, K11H12.12, K11H12.13, K11H12.8, K12H4.5, K12H4.6, kbp-4, klp-18, knl-3, let-630, lin-28, lin-35, lin-38, lin-46, lin-53, lin-54, LLC1.120,
M03C11.3, maa-1, mcm-3AP, mdt-19, mfsd-13.1, mig-38, mig-5, mir-5549, mir-5595, mog-4, mrg-1, mrpl-15, mrpl-37, mrpl-49, mrps-28, mtcu-2, mut-15, nbet-1, nduc-2, nduf-2.2, nipi-3, nol-10, nosr-1, npp-14, npp-3,
npp-6, npp-8, nra-2, nrde-2, ntl-11, nurf-1, par-2, pck-2, pcn-1, pdi-6, phip-1, pigm-1, pkhm-2, polh-1, pph-4.1, ppm-1.G, pqbp-1.2, prp-19, prp-40, prp-8, R01B10.7, R04D3.t2, R04D3.t3, R06C1.4, R186.3,
R186.8, rab-18, rae-1, rbg-3, rfc-4, rib-2, rpa-2, rpb-11, rpl-12, rpl-15, rpl-18A, rpl-23, rpl-28, rpl-3, rpl-35, rpl-5, rpl-7A, rpn-9, rps-12, rps-15A, rps-19, rps-23, rps-24, rps-26, rps-28,
rps-3A, rpsa-1, rsl-24D1, rsp-1, rsp-2, rsr-1, ruvb-2, scc-2, sco-1, scpr-1, sdha-1, sec-61.G, seip-1, set-16, set-2, set-21, set-26, ska-3, slrp-1, snb-1, spcs-2, spd-5, spe-48, spgt-1, sqv-3,
sri-5, sucl-1, supr-1, swp-1, sym-4, T02E1.2, T03F7.14, T03F7.8, T06C12.16, T06D8.9, T10B5.13, T10B5.3, T10B5.4, T22C1.1, T24B8.12, T24B8.7, T26A5.10, taf-12, tasp-1, tbb-1, tbc-14, tmed-10, tmem-107, top-2, trap-1,
tre-1, tsr-2, ttc-7, twk-5, ubh-4, unc-16, unc-85, uncp-18, vha-1, vha-13, vps-51, vps-60, W01G7.4, W09B6.4, W09C5.9, wrb-1, wshc-2, wve-1, Y105C5A.1268, Y105C5A.1272, Y17G9B.5, Y24D9A.10, Y24D9A.9, Y39B6A.43, Y39G8B.2,
Y41D4B.4, Y43F8C.22, Y50D4A.4, Y58A7A.3, Y59E9AL.36, Y62F5A.12, Y71H2AM.20, Y75B8A.31, Y77E11A.7, Y87G2A.1, Y87G2A.18, ZC506.1, ZK484.10, ZK484.9, ZK994.7, ZK994.t2

Factor: attf-5 (AT hook Transcription Factor family)
